Disease: Cardiac Output, Low
Species: Homo sapiens
Database: Rat Genome Database disease ontology annotations
Description: A state of subnormal or depressed cardiac output at rest or during stress. It is a characteristic of CARDIOVASCULAR DISEASES, including congenital, valvular, rheumatic, hypertensive, coronary, and cardiomyopathic. The serious form of low cardiac output is characterized by marked reduction in STROKE VOLUME, and systemic vasoconstriction resulting in cold, pale, and sometimes cyanotic extremities.
Identifier: DOID:9004634
Synonyms: Low Cardiac Output Syndrome
Parent terms: is a heart disease; is a Signs and Symptoms
Evidence codes: EXP inferred from experiment; ISO sequence orthology

Genes annotated directly (3):
- MT2A (metallothionein 2A): ISO from CTD PMID:30096613
- NFE2L2 (NFE2 like bZIP transcription factor 2): EXP from CTD PMID:30096613
- MT1X (metallothionein 1X): ISO from CTD PMID:30096613
